Kinase: PHKG2 (phosphorylase kinase catalytic subunit gamma 2)
Species: Homo sapiens
Database: KEA3, The Kinase Library library
Content: substrates predicted from peptide-array kinase motifs

Predicted substrates (912):
AATF, ABCB1, ABHD15, ABL1, ABL2, ABLIM2, ABR, ACAP1, ACIN1, ADAM17, ADD1, ADD2, ADD3, ADGRG2, ADRA1A, ADRA1D, ADRB2, AEBP2, AFAP1L1, AGAP2, AGAP3, AHNAK2, AHR, AKAP12, AKAP13,
AKAP5, AKAP6, AKAP9, ALDH18A1, ALKBH5, AMPD2, AMPH, ANK2, ANK3, ANKRD2, ANKRD33B, APBB2, APC, APOBEC3B, AQP9, ARAP2, ARF1, ARF3, ARF4, ARHGAP19, ARHGAP21, ARHGAP23, ARHGAP30, ARHGAP32, ARHGAP35,
ARHGAP39, ARHGAP45, ARHGAP9, ARHGDIA, ARHGEF10, ARHGEF11, ARHGEF17, ARHGEF18, ARHGEF28, ARHGEF7, ARRB1, ASH1L, ASPHD1, ATAD2, ATF1, ATOSB, ATP1A1, ATP2B1, ATP8B1, ATR, ATRX, AURKB, BAHD1, BCL11B, BCL2L11,
BCR, BDP1, BEST1, BIRC6, BLTP1, BLTP2, BLVRA, BMP2K, BMPER, BNC1, BNIP3, BNIP3L, BOP1, BORA, BRAF, BRCC3, BRIP1, BTK, CABLES1, CABLES2, CACNA1B, CACNA1C, CACNG2, CAD, CAMK2A,
CAMK2D, CAMK2G, CAMKK1, CAMKK2, CAMSAP1, CAMSAP2, CAMSAP3, CARD9, CASKIN1, CASKIN2, CASP6, CASP9, CASR, CBX4, CCDC8, CCDC82, CCDC88A, CCDC88B, CCDC91, CCNY, CCT6A, CD74, CDC25A, CDC25B, CDC42BPA,
CDC42EP4, CDCA2, CDCA5, CDCA7L, CDCA8, CDK12, CDK13, CDK16, CDK17, CDK18, CDR2L, CENPF, CENPI, CENPL, CEP128, CEP170, CEP170B, CEP85L, CERK, CERT1, CETN1, CETN2, CFTR, CHD1, CHEK2,
CHERP, CHKB, CHN2, CHRM1, CIC, CLASP2, CLCN2, CLCN7, CLK2, CLK3, COBLL1, CORO1B, CRACDL, CREB1, CREBBP, CRYBG1, CTDP1, CXCR4, CYB5B, CYTH1, CYTH2, DAB2IP, DAP3, DAPK3, DAPP1,
DBNDD1, DCBLD1, DDX20, DDX39A, DDX3X, DEF6, DENND1C, DENND3, DENND4C, DENND6A, DEPDC5, DES, DGKG, DGKZ, DHX36, DISP2, DLC1, DLG5, DLGAP1, DLGAP4, DMTN, DMXL1, DNAJC11, DOCK2, DOCK5,
DOCK6, DOCK7, DOCK8, DONSON, DR1, DRD2, DSN1, DSP, DUOX1, DUSP11, DYNC1H1, E2F1, ECT2, EDC3, EDNRA, EGFR, EHD2, EHD4, EI24, EIF2AK2, EIF2AK3, EIF2B4, EIF3E, EIF4G1, ELAPOR1,
ENDOG, EP300, EP400, EPB41L2, EPB41L4B, EPRS1, EPS8L1, ERBB2, ERN1, ESPL1, ESR1, ESR2, ETHE1, ETV1, ETV5, EXOC2, EXOC3L4, EXPH5, EZH2, FAM13A, FAM219A, FAM47A, FANCM, FARP2, FEN1,
FERMT3, FGF1, FGG, FHDC1, FHOD1, FITM2, FMNL2, FNBP1, FNIP1, FOXG1, FOXO1, FOXO3, FOXP3, FRMD4B, FRMD8, FRYL, FTSJ3, FXYD1, GABRB1, GABRB3, GANAB, GAP43, GATA1, GATA2, GATA3,
GATA4, GATA6, GEM, GEMIN5, GFAP, GIT2, GLI1, GLI2, GMIP, GNA15, GNS, GOLGA3, GPATCH8, GPR15, GPR161, GPR183, GPRIN3, GRIA1, GRIK1, GRIN1, GRIPAP1, GRK7, GRM7, GTSE1, H2AC18,
H2AC19, H2AC20, H2AC21, H2AC6, H2AX, H2BC3, HASPIN, HBP1, HECTD4, HECW1, HELLS, HEPH, HEXIM1, HID1, HIVEP2, HIVEP3, HNRNPA3, HNRNPU, HOOK1, HOXA9, HPS5, HRH1, HTT, HVCN1, ICAM3,
IFI16, IGFBP1, IL1A, IL2RA, IL9R, ILDR1, ILF3, INCENP, INPP5D, IQGAP3, IRAG2, IRF2BP2, IRF2BPL, IRS1, JADE3, JMJD6, JPH1, JUP, KAT7, KCNH2, KCNJ16, KCNJ8, KCNK3, KCNK9, KCNMB4,
KCNN2, KCNQ2, KCTD10, KCTD3, KDM1A, KIAA1614, KIDINS220, KIF13B, KIF19, KIF23, KIF27, KIF2A, KIF2C, KIF4A, KIFAP3, KIT, KLC2, KLC3, KLC4, KLF10, KMT2A, KMT2C, KNL1, KPNA3, KPNA6,
KRAS, KRT18, KRTCAP3, LAD1, LARP4B, LBR, LDB1, LDLRAP1, LEMD2, LIMA1, LIMD2, LIMK2, LIN28B, LLGL1, LLGL2, LPAR1, LRCH4, LRRC28, LSM6, LTV1, LYST, MACF1, MADD, MAGI3, MAK16,
MAP3K11, MAP3K2, MAP4K1, MAP4K2, MAP4K3, MAPKAP1, MARCKS, MARCKSL1, MCM4, MCM9, MCU, MED27, MEFV, MELK, MEPCE, MEX3C, MFF, MICALL1, MIDEAS, MIIP, MKI67, MLH3, MLPH, MORC3, MPP1,
MPRIP, MRE11, MSANTD4, MSH6, MST1R, MTCL2, MTF2, MTMR10, MTMR14, MTSS1, MTSS2, MTUS1, MYBBP1A, MYBPC3, MYCT1, MYD88, MYH1, MYH2, MYH3, MYH4, MYH6, MYH8, MYL9, MYO18A, MYO1E,
MYO1F, MYO7B, MYO9B, MYOD1, MYOF, NADK, NAV1, NAV2, NAV3, NBR1, NCAPD3, NCF1, NCF4, NCK1, NCKAP5, NDC80, NEB, NECTIN4, NEDD4, NEDD4L, NEK11, NEO1, NET1, NEXN, NF1,
NF2, NFATC1, NGEF, NGFR, NHS, NHSL3, NIN, NKX3-1, NLRP3, NOLC1, NOP2, NOP56, NOS3, NOTCH2, NOX5, NOXA1, NR1H2, NR4A1, NR4A2, NR4A3, NRF1, NRGN, NSD1, NSD2, NSMCE4A,
NUCKS1, NUFIP2, NUMA1, NUMB, NUMBL, NUP133, NUP93, NUP98, OGT, ORAI1, OSBPL3, OSBPL5, P2RY2, PABIR2, PABPC1, PABPC1L2A, PABPC1L2B, PABPC3, PABPC4, PACS2, PAICS, PAK3, PAK4, PAK6, PARN,
PARP10, PCF11, PDE3A, PDE3B, PDE4A, PDE4B, PDE4C, PDE4D, PDE7A, PDE7B, PDGFRA, PDLIM5, PEBP1, PEG3, PELI1, PFKFB2, PFKM, PFKP, PHACTR2, PHACTR4, PHF2, PHIP, PHLPP2, PHYKPL, PIGB,
PIK3AP1, PIK3C2A, PIK3R5, PIMREG, PIN1, PIP5K1A, PIP5K1B, PITPNB, PITPNM2, PITPNM3, PKD2, PKP1, PKP3, PKP4, PLCG2, PLCH2, PLCL1, PLCL2, PLD1, PLEC, PLEK, PLEKHA3, PLEKHA5, PLEKHA6, PLEKHG3,
PLEKHG4, PLEKHN1, PLIN1, PLIN2, PLIN5, PLK1, PLXNB1, PML, POLA1, POLR3D, POM121C, POU5F1, PPARGC1A, PPHLN1, PPIP5K2, PPM1H, PPP1R10, PPP1R12A, PPP1R16A, PPP1R16B, PPP1R3G, PPP1R8, PPP2R5D, PPP4R4, PRDX5,
PREX1, PRICKLE2, PRICKLE3, PRKCE, PRKD1, PRKD2, PRKD3, PRKDC, PRM2, PRP4K, PRPF38B, PRPSAP2, PRR12, PRRC2B, PRXL2B, PTGDR2, PTPN11, PTPN12, PTPN14, PTPN22, PTPN6, PTPRA, PTS, PTTG1, PYGB,
PYGM, PYGO2, RAB25, RAB40C, RAB42, RAD17, RAD9A, RALA, RALB, RALBP1, RALGAPA2, RAN, RANBP2, RAP1A, RAP1B, RAP1GAP2, RAPGEF2, RAPGEF6, RAPH1, RARA, RASA2, RASA3, RASAL2, RASAL3, RASGRF1,
RASGRP3, RASIP1, RASSF1, RBBP6, RBM14, RBM15, RBM15B, RBM28, REEP3, REEP4, REPS1, REPS2, REV3L, RFC3, RFXAP, RGCC, RGPD1, RGPD2, RGPD3, RGPD4, RGPD5, RGPD6, RGPD8, RGS18, RHBDF1,
RHBDF2, RHPN2, RICTOR, RIN2, RIPOR2, RIPOR3, RND3, RNF111, RNF123, RNF19A, RNF217, ROBO1, RPGR, RPL27A, RPL28, RPL34, RPL4, RPL5, RPS11, RPS27, RPS27L, RPS6, RPS6KA4, RPTOR, RRAD,
RSBN1, RSRC1, RUNDC3A, RUNX2, RUNX3, S1PR1, S1PR4, SACK1B, SACK1D, SACK1H, SAMSN1, SBNO1, SCAF11, SCAF4, SCARF2, SCLT1, SCN5A, SEC23A, SELENON, SEMA6A, SEMA6C, SEPTIN1, SEPTIN9, SETD1A, SETD2,
SF1, SFPQ, SFXN5, SGO1, SGPL1, SGTB, SH2D3C, SH2D5, SH3PXD2A, SH3RF1, SH3RF3, SHANK3, SHC1, SIPA1, SKA1, SLA, SLC18B1, SLC20A1, SLC20A2, SLC45A4, SLC66A2, SLC6A15, SLC8B1, SLC9A1, SLC9A3,
SLK, SMC1A, SNAI2, SNURF, SNX17, SON, SOWAHB, SOX9, SP100, SPATS2, SPATS2L, SPECC1, SPEG, SPIRE1, SPTBN1, SQSTM1, SRBD1, SRC, SRF, SRGAP2, SRRM1, SRRM2, SRSF1, SRSF10, SRSF12,
SRSF2, SRSF3, SRSF5, SRSF6, SRSF7, SSH1, SSH3, SSTR5, STAR, STARD13, STIM1, STK10, STK11, STK38, STK39, STON2, STRN4, SUCO, SUN1, SUPT16H, SUPT6H, SV2B, SVIL, SYNE2, SYNE4,
SYNPO, SYT6, SYTL1, SYTL2, TACC2, TACC3, TACSTD2, TAOK1, TAOK2, TASOR2, TATDN2, TBC1D1, TBC1D22B, TCF20, TERT, TESK2, TFB1M, TFE3, TGFB1I1, THOC5, THOP1, THSD1, TIAM1, TIMELESS, TJP3,
TLR5, TMC6, TMEM200A, TMEM217, TMX1, TNFRSF10A, TNNI3, TNS1, TNS3, TOR4A, TP53BP1, TP53RK, TP63, TPPP, TPR, TRA2A, TRA2B, TRAK1, TRAPPC14, TRIM17, TRIM3, TRIO, TROAP, TRPA1, TRPC1,
TRPC6, TRPM2, TRPM8, TRPV1, TRPV6, TSN, TTBK2, TTF1, TTN, TWIST1, TXNIP, UBAP2L, UBE2J1, UBE2M, UBE2O, UBR5, UCKL1, UIMC1, UNC45A, USP1, USP13, USP24, USP34, USP35, USP43,
UTP20, UVRAG, UVSSA, VDR, VHL, VPS13D, WDR11, WDR37, WDR81, WIPF2, WNK1, WNK2, WNK4, WWC1, XIRP2, YBX3, YWHAB, YWHAG, YWHAZ, ZBTB21, ZBTB44, ZC3H13, ZC3HAV1, ZCCHC17, ZFC3H1,
ZFYVE26, ZHX3, ZMYM4, ZNF185, ZNF212, ZNF384, ZNF407, ZNF561, ZNF562, ZNF622, ZNF687, ZZEF1
